Organism: Homo sapiens
Source: Harmonizome dataset DISEASES Text-mining Gene-Disease Association Evidence Scores
Set type: disease
Association: gene-disease associations from automated text-mining of biomedical literature
Measurement: association by text-mining

Genes (8):
GPI, MTF1, CPM, BMP3, BMP2, CSN1S1, MMP2, MMP9

Gene set: dentine erosion
